Organism: Homo sapiens
Source: Harmonizome dataset GeneRIF Biological Term Annotations
Set type: biological term
Association: gene-biological term associations from literature-supported statements describing functions of genes
Measurement: association by literature curation

Genes (7):
- MAPT (microtubule associated protein tau)
- HIF1A (hypoxia inducible factor 1 subunit alpha)
- HIF1AN (hypoxia inducible factor 1 subunit alpha inhibitor)
- ASPH (aspartate beta-hydroxylase)
- LGMN (legumain)
- NFKBIA (NFKB inhibitor alpha)
- P4HTM (prolyl 4-hydroxylase, transmembrane)

Gene list: asparaginyl
